# NONHSAG016640

Organism: Homo sapiens
Source: miEAA, NPInter precursor

microRNAs (16):
hsa-mir-320a, hsa-mir-148a, hsa-mir-448, hsa-mir-206, hsa-mir-148b, hsa-mir-421, hsa-mir-107, hsa-mir-29c, hsa-mir-98, hsa-mir-6766, hsa-mir-150, hsa-mir-24-1, hsa-mir-137, hsa-mir-32, hsa-mir-411, hsa-mir-196a-2
